# DNAJC18

Organism: Homo sapiens
Source: miEAA, NPInter mature

microRNAs (3):
- hsa-miR-200b-3p
- hsa-miR-200c-3p
- hsa-miR-429
